# postsynaptic specialization membrane

Organism: Macaca mulatta
Source: Gene Ontology annotations
Aspect: cellular component
Evidence codes: IBA biological aspect of ancestor; IDA direct assay; IEA electronic annotation; ISS sequence or structural similarity

The membrane component of the postsynaptic specialization. This is the region of the postsynaptic membrane in which the population of neurotransmitter receptors involved in synaptic transmission are concentrated.

Genes annotated directly (3):
- GABBR1 (gamma-aminobutyric acid type B receptor subunit 1): is active in, IDA (part of GABA-ergic synapse; part of globus pallidus) PMID:15749345
- GABRB2 (gamma-aminobutyric acid type A receptor subunit beta2): is active in, IEA | located in, ISS
- NLGN4X (neuroligin 4 X-linked): is active in, IEA; IBA

Genes annotated directly: is active in, IEA (12):
CHRNA1 CHRNA7 GABRA2 GABRA3 KCND2 KCND3 LRRTM1 LRRTM2 RAPSN SHISA7 SLC12A5 SLITRK3

Genes annotated directly: is active in, IBA; IEA (5):
GLRA2, CHRNB1, CHRND, GLRA4, NLGN2

Genes annotated directly: is active in, IBA (10):
- CHRNB4 (cholinergic receptor nicotinic beta 4 subunit)
- GLRA3 (glycine receptor alpha 3)
- CHRNB2 (cholinergic receptor nicotinic beta 2 subunit)
- NLGN4Y (neuroligin 4, Y-linked)
- CHRNE (cholinergic receptor nicotinic epsilon subunit)
- NLGN1 (neuroligin 1)
- CHRNG (cholinergic receptor nicotinic gamma subunit)
- GLRA1 (glycine receptor alpha 1)
- GLRB (glycine receptor beta)
- CHRNA10 (cholinergic receptor nicotinic alpha 10 subunit)

Further genes annotated to more specific terms (87):
ABHD17A, ABHD17B, ADAM22, ADCY1, ANP32E, ASIC1, ATP2B2, CACNA1C, CACNG2, CACNG3, CACNG4, CACNG5, CACNG7, CACNG8, CLSTN1, CLSTN2, CLSTN3, CRHR1, CSMD2, DAGLA, DLG1, DLG2, DLG3, DLG4, ELFN2,
ERBB4, FGF22, GPR158, GRIA2, GRIA3, GRIA4, GRID1, GRID2, GRIK1, GRIK2, GRIK3, GRIK4, GRIK5, GRIN1, GRIN2A, GRIN2B, GRIN2C, GRIN2D, GRIN3A, GRIN3B, GRM1, GRM5, GSG1L, IGSF21, IQSEC1,
IQSEC2, IQSEC3, KCNT1, LIN7A, LIN7B, LIN7C, LINGO3, LRFN1, LRFN2, LRFN4, LRFN5, LRRC4, LRRC4B, LRRC4C, LRRTM3, MKLN1, MPP2, NECTIN3, NETO1, NETO2, NOTCH1, NTM, PLPPR4, PRRT1, PTPRO,
RGS7BP, RGS9, SEMA4B, SEMA4C, SHISA6, SHISA9, SORCS2, SORCS3, SYNDIG1, TMEM108, TRAPPC4, VANGL2

Identifier: GO:0099634
Parent terms: is a synaptic membrane; part of postsynaptic membrane; part of postsynaptic specialization
Child terms with annotated genes: postsynaptic density membrane (89); extrinsic component of postsynaptic specialization membrane (1); postsynaptic specialization membrane of symmetric synapse (1)
